homologous recombination
Drosophila melanogaster, Gene Ontology annotations

A DNA recombination process that results in the exchange of an equal amount of genetic material between highly homologous DNA molecules.

Identifier: GO:0035825
Synonyms: interchromosomal DNA recombination; interstrand DNA recombination
Parent terms: is a DNA recombination
Child terms with annotated genes: gene conversion (2); reciprocal homologous recombination (36)
Aspect: biological process
Evidence codes: IEA electronic annotation; IGI genetic interaction; IMP mutant phenotype

Genes annotated directly (2):
- Fancm (Fanconi anemia group M helicase): involved in, IMP PMID:25205745; IEA
- mus312 (mutagen-sensitive 312): involved in, IGI with Fancm PMID:25205745

Further genes annotated to more specific terms (35):
- mei-217 (meiotic 217)
- spn-A (spindle A)
- spn-D (spindle D)
- nenya (nenya)
- Rad51D (Rad51 recombinase D)
- mei-38 (meiotic 38)
- mei-P22 (meiotic P22)
- mus81 (mus81)
- Fancd2 (Fancd2)
- Klp3A (Kinesin-like protein at 3A)
- rec (recombination-defective)
- Blm (Bloom syndrome helicase)
- narya (narya)
- mus304 (mutagen-sensitive 304)
- mei-218 (meiotic 218)
- Top2 (Topoisomerase 2)
- CG8679 (uncharacterized protein)
- Brca2 (BRCA2, DNA repair associated)
- trem (trade embargo)
- okr (okra)
- c(2)M (crossover suppressor on 2 of Manheim)
- pch2 (pachytene checkpoint 2)
- corolla (corolla)
- hdm (hold'em)
- Ercc1 (Ercc1)
- p53 (p53)
- vilya (vilya)
- mei-W68 (meiotic W68)
- CG42391 (uncharacterized protein)
- mei-9 (meiotic 9)
- spn-B (spindle B)
- Mcm5 (Minichromosome maintenance 5)
- Xpc (Xeroderma pigmentosum, complementation group C)
- mei-41 (meiotic 41)
- c(3)G (crossover suppressor on 3 of Gowen)
